Gene list: Esophageal Atresia
Species: Homo sapiens
Database: Harmonizome dataset DisGeNET Gene-Disease Associations
Link: https://www.disgenet.org/browser/0/1/0/C0014850
Set type: disease
Association: gene-disease associations curated from genetic association studies
Measurement: genetic association by data aggregation from genome-wide association and other genetic association studies

Genes (57):
- AATF (apoptosis antagonizing transcription factor)
- DYNC2H1 (dynein cytoplasmic 2 heavy chain 1)
- OTX2 (orthodenticle homeobox 2)
- FGFR2 (fibroblast growth factor receptor 2)
- HESX1 (HESX homeobox 1)
- SEMA3E (semaphorin 3E)
- NOG (noggin)
- ERCC4 (ERCC excision repair 4, endonuclease catalytic subunit)
- HPGDS (hematopoietic prostaglandin D synthase)
- PLEC (plectin)
- WDR35 (WD repeat domain 35)
- PROKR2 (prokineticin receptor 2)
- DBI (diazepam binding inhibitor, acyl-CoA binding protein)
- GLI2 (GLI family zinc finger 2)
- HNF1B (HNF1 homeobox B)
- SOX3 (SRY-box transcription factor 3)
- SOX2 (SRY-box transcription factor 2)
- SLCO6A1 (solute carrier organic anion transporter family member 6A1)
- EFTUD2 (elongation factor Tu GTP binding domain containing 2)
- GLI3 (GLI family zinc finger 3)
- PTEN (phosphatase and tensin homolog)
- SDS (serine dehydratase)
- PAH (phenylalanine hydroxylase)
- FANCB (FA complementation group B)
- TADA2A (transcriptional adaptor 2A)
- SHH (sonic hedgehog signaling molecule)
- IFT80 (intraflagellar transport 80)
- WDHD1 (WD repeat and HMG-box DNA binding protein 1)
- KRAS (KRas proto-oncogene, GTPase)
- MYCN (MYCN proto-oncogene, bHLH transcription factor)
- ITGA6 (integrin subunit alpha 6)
- TEF (TEF transcription factor, PAR bZIP family member)
- EYA1 (EYA transcriptional coactivator and phosphatase 1)
- FGF10 (fibroblast growth factor 10)
- DYNC2I1 (dynein 2 intermediate chain 1)
- PSG2 (pregnancy specific beta-1-glycoprotein 2)
- FOXF1 (forkhead box F1)
- CEACAM3 (CEA cell adhesion molecule 3)
- FGFR1 (fibroblast growth factor receptor 1)
- GSTP1 (glutathione S-transferase pi 1)
- GSTK1 (glutathione S-transferase kappa 1)
- DYNC2I2 (dynein 2 intermediate chain 2)
- ARNT2 (aryl hydrocarbon receptor nuclear translocator 2)
- GSTM1 (glutathione S-transferase mu 1)
- GSTT1 (glutathione S-transferase theta 1)
- BRAF (B-Raf proto-oncogene, serine/threonine kinase)
- EGF (epidermal growth factor)
- SIX6 (SIX homeobox 6)
- CEACAM7 (CEA cell adhesion molecule 7)
- CEACAM5 (CEA cell adhesion molecule 5)
- CHD7 (chromodomain helicase DNA binding protein 7)
- VCP (valosin containing protein)
- GLI1 (GLI family zinc finger 1)
- ITGB4 (integrin subunit beta 4)
- VEGFA (vascular endothelial growth factor A)
- MTG2 (mitochondrial ribosome associated GTPase 2)
- PCSK5 (proprotein convertase subtilisin/kexin type 5)
